# Familial medullary thyroid carcinoma ORPHA:99361

Organism: Homo sapiens
Source: Enrichr library Orphanet Augmented 2021
Set type: genes associated with a disease
Resource: http://www.orphadata.org/

Genes (103):
HELB, SHISAL2A, PDE1B, NLRC3, ARHGAP15, C4orf50, FLT3, RET, IRGM, DDHD1, KCNT1, HEATR9, ACAP1, PARP15, ZBTB25, SLC4A5, CDH23, IL10RA, LRRN2, JAKMIP1, ARHGEF6, ZNF445, IGSF9B, GCSAML, CHRNB4,
CD5, PTPRVP, SLFN12L, CBFA2T3, NRDE2, LOXHD1, SBK1, TNRC6C, PCBP3, INSRR, IL12RB2, PRKCB, DNAJB8, ELMO1, CACNA1F, KCNA3, PRKCQ, HDC, ARID3B, DNMT3A, ZNF493, PRF1, PDE3B, GP6, TESPA1,
RASGRP1, ESR2, PAX5, ANKLE1, PARP6, KIF21B, SPTB, SH2D3C, ATP2A3, CCR4, PPP1R16B, PRDM2, GATA1, LAX1, ARID2, CATSPERG, LINGO3, MAP4K1, EVL, CACNA1I, SMG1P7, OBSCN, RASGRP2, ASIC4, CACNA2D2,
ZNF333, PDE7A, EPB41, MDM4, GRM2, RPS6KA5, PYGM, BCL2, KCNH2, MATK, SEMA4D, MROH5, CARMIL2, SPN, SMTNL1, ANK1, SFMBT2, PTPN7, IKZF1, NTRK1, INTS6L, ATP1A3, ZNF589, ITGA2B, BACH2,
ITK, KLRD1, PABPN1L
